resistance to chemicals: increased (pyrithiamine)
Saccharomyces cerevisiae S288C, Saccharomyces Genome Database phenotype annotations

Parent terms: is a resistance to chemicals: increased

Genes whose perturbation gives this phenotype (1):
- THI7 (thiamine transporter THI7): null, classical genetics PMID:9358046; unspecified, classical genetics PMID:9358046; unspecified, classical genetics PMID:9235906
